Organism: Homo sapiens
Source: Harmonizome dataset Heiser et al., PNAS, 2011 Cell Line Gene Expression Profiles
Set type: cell line
Association: gene-cell line associations by differential expression of gene across cell lines
Measurement: gene expression by microarray

High expression (1346):
GDPD2, FAM135B, CACNG6, PKD1L1, UPK3B, UPK3A, TBX22, CCR1, FAM124B, REM2, FZD10, TLE2, WSCD2, TLE6, B3GNT8, KLHL20, MBD3L1, MUCL3, CGA, RGS16, CAPN6, CST7, ADCY5, ZPBP, KCNQ1,
SPATA1, SPACA1, APBA1, OR51B6, TSPAN12, OR4K14, CFAP184, ANKRD35, BAHD1, FABP3, PLA2G2F, SPAG4, TNNI3, MYCNOS, DNAJC5B, ABCA1, PRDM16, FHL5, IL38, OR7A10, WSCD1, KRTAP5-6, H1-6, CDC42BPA, VSTM1,
GPA33, SALL2, OR2C1, ZNF423, PLXNB1, IRF5, ANKRD45, PLXND1, INPP5A, TSSK2, IYD, OR6C76, COMT, CXCR4, CAMK1G, TSSK1B, SLC26A8, DGCR2, SCAMP5, MLN, WNT4, ADCY4, KLHL10, GPR143, ABCG1,
TRIM63, HSPA2, UVRAG, LRP5, ADGRD1, KCNC1, GPRC5D, ATP12A, PDE1A, A2M, MMRN2, MGAM, SLC5A8, FABP4, TRPM8, CHRNB2, NDST3, LINGO1, SCCPDH, TMEM179, FXYD2, SCUBE3, ABCA7, EPYC, GABRA3,
SLCO2B1, SNCG, UNC13A, KRT86, PDYN, COL2A1, MAGEE2, TCL6, LRRTM3, CLEC4C, PTPRN2, MAOB, PPP1R3C, GFI1, H2BW1, SIPA1L2, RDH12, LRRN1, TEKT5, PYHIN1, CLEC12A, GRK7, ZNF425, TEKT3, CES3,
MUSTN1, IGLV4-3, SLC13A2, SLC39A3, NT5C2, PKIA, MEF2D, RHOBTB2, TGM3, KRTAP8-1, LAMB2, PKD2L2, ARRB1, SRMS, TPPP3, OR4E2, LMOD1, PAX1, GDPD5, PACSIN3, SIX6, SH2D1B, PIP5K1C, TMIGD2, KCNJ3,
HSPA6, PNPLA2, RND1, AICDA, APOH, MAGEB10, PMP22, PACRG, SYNGR1, CD48, GDF15, DERL3, C1QB, S100A4, ACTL6B, VWF, H2AC1, GKN1, SEMA6D, PHLDA3, GK2, SLC25A20, SCAMP4, JAML, NES,
GABBR2, OR2AG1, TNFSF8, TMEM270, CRH, SPRY1, TFF3, TMCC1, DOK2, TNP1, XAGE5, TAAR5, ESRRB, NADSYN1, WFDC11, C5AR1, CAMP, SPATA2L, TCN2, NACA2, P2RY4, SOX2, CACNA2D2, SMPD3, GRM2,
MYO3B, GNB1L, ARNT2, SCGN, OR52D1, HSD17B13, SULT1C2, SPRR3, HLA-DQA1, NDP, TBXAS1, AQP5, OXGR1, LPL, STXBP6, CABP1, PAOX, ALB, MAP3K8, SYNPR, CX3CR1, PLA2G4F, PADI3, FMO4, PRRT3,
CPAMD8, RGS6, CASK, FABP2, GIP, APOL5, CPA6, ABCC3, CCDC54, TMUB1, MS4A7, PTK6, MAPK11, DUSP4, FAM3D, GBGT1, FCRLB, CRB3, RAB15, HPN, CD6, FGF11, NUMA1, MS4A5, FADD,
GUCA1A, SOX13, H2BC1, SERINC5, OR5AK2, CGN, MYO1A, PCP4, ZNF334, ADAM8, FASTK, SMR3A, PDGFRL, TMEM9B, RNF123, ERC2, PHLDA2, FAM110A, GML, ATOH8, CCL23, SLC35F1, USF1, TBX5, PRL,
SHD, PITPNM1, SARDH, NEUROD6, KCNJ13, ZDHHC24, GPR18, SLC2A8, NPFF, SOST, TMEM121, MYOZ1, KIF6, MTMR11, FMO9P, INSL5, DRC2, CD81, IQSEC1, ASTL, HK3, IER5L, ACTN2, PCSK2, SLC66A3,
LHFPL3, OR1L3, TMEM169, ASPA, APEH, FGL1, RBM5, ARHGEF11, OR4S2, CRYGC, CST3, EDNRA, SPRY4, GMFG, NFATC4, CCL22, RASD1, ARHGAP4, TMEM127, OR10A7, CCDC136, CYP2C8, PTPRC, ACTG2, RHBG,
KCNMB1, CACNA1I, VPS37D, RIPK3, IQCN, HYAL4, NPAS2, ZNF672, CHRNA6, FEM1C, CPT1C, CDH26, HSPB1, EPHA1, MYOM2, TRPM4, SLC27A1, SIRT3, SYT10, PROM2, OR52W1, CEACAM5, TPCN2, CRABP1, TTPA,
KRTAP19-3, CLEC3A, VAMP5, BMF, MAGEB1, PKHD1L1, PPEF1, PRKN, TFEC, OR52K1, COL14A1, CST4, UPK1A, PKNOX2, USP26, KCNN1, ARL8A, ZNF281, NR2F6, GOLT1A, ABHD12B, STOML1, ARHGEF2, ZIM3, TBC1D10A,
SELENOW, EGFL7, RGS7BP, KLHL22, SACK1C, MADD, GDF6, TSPAN33, CTDSP1, MMP20, ACADS, SERPINA10, GOLPH3L, CAPN12, ZNF214, BDKRB2, OR4F3, TMC2, RASSF7, MAPK8IP1, ADRB1, SLC61A1, ZNF792, TOLLIP, HEPACAM,
VPS18, RNF32, LRRC4C, DBX2, MYLIP, CBY2, OSR1, ST6GALNAC1, FXYD3, F13B, GPR78, HAO2, OR9G4, LIPE, FAIM2, CIB3, SGK2, ADGRL1, SCUBE2, PLEKHG6, ATP1A4, KIF13B, SSPN, KRT85, CYP2C19,
ZSWIM2, CST2, ESRRG, PLEKHJ1, CNTN6, ARID3A, KCNF1, CCL16, SLITRK1, SCN7A, RELL2, FGL2, ZNF683, P2RY12, MGMT, PCBP4, NDRG4, PVALB, PTPN3, PITX2, IGSF11, TESC, TMEM105, TMEM121B, NR2F2,
BAIAP3, PRAMEF2, MANBA, ABCB5, C1QA, EXTL1, ST3GAL1, ITLN2, SDSL, SLC17A4, UBASH3A, DSCR10, OR4A15, OMG, IFNW1, ELL3, OR10AD1, CNIH3, NLRP7, CST1, NCALD, APOD, ABCA13, FGFBP2, MAB21L2,
CD36, NOXA1, INSL3, BSG, AFP, SLC10A1, CTF1, SLC26A11, SPTLC2, OR4D11, PRAME, SLC12A5, TMEM139, NR1H3, GIPC1, HSD17B2, ARHGAP15, ABCG5, WWOX, CEACAM8, ADAM28, CD1A, SEMA4G, CLN8, PAK3,
NRAP, DOCK6, CLEC3B, AP3B2, LRRC8E, SLC39A2, TXNRD2, NXNL2, FBXL3, DEFB125, B3GALT1, MMRN1, RAB26, VMO1, MYCN, XG, SLC12A1, RAB25, SERPINC1, SLC25A16, ZNF774, NETO1, ORAI3, LEMD1, LUM,
SLC25A23, LRRC31, GPR141, CNNM1, NDRG2, FDFT1, TMEM100, TWIST1, SYP, CYB561D2, VIL1, SMCR5, TP53I11, OR6N2, AMTN, ANKRD13D, LRP3, SEMA5A, TNK2, SUFU, ANKRD54, CLEC9A, SAMD7, TIMP3, CD84,
GRK2, KCNMB2, SLC17A3, SIRT6, IGFL4, CSN3, NQO1, LIPF, SERPINI1, ACSM1, MMP11, OR3A2, PPP1R3B, CDH17, LDHD, KCNA3, GLP2R, GYG2, CPT1A, VSTM2L, TUSC3, KLHDC8B, RCAN1, USP20, PELI3,
LRIT1, GPRC5C, LYZ, DPP10, KREMEN1, NECTIN4, G6PC1, ICAM4, SYT8, ASPHD2, LYPD6, CD151, BRD1, ACHE, IGHV7-81, BTG2, DCT, TMEM115, POU1F1, SDC1, OR8U3, PTRH1, NDUFC2, MAGEE1, ILDR1,
TMEM31, ADCYAP1, CD63, GLRA3, PPARG, NLRP4, PADI2, CAPN5, RENBP, OR6C3, DNAAF11, TSNAXIP1, SYT4, TAS2R38, HHAT, F5, SLC30A2, KCNJ11, CD93, SCAP, BCL3, TFF2, IL23R, GDF3, RGS9BP,
MAPK15, ADCY2, LHFPL1, MAGEC3, SCYL3, ACAA1, GRHL3, KL, DLK1, DRD1, CLSTN2, SNX21, LRRC36, KIAA0513, RNF141, TNNT1, TMEM35A, MOGAT1, KRTAP19-4, OLIG3, PROZ, GNGT1, CYP4F12, EMID1, SLCO1C1,
MREG, VILL, HPCA, PIWIL4, CCDC12, KCTD17, CASQ1, MFSD8, TBX6, FKBP6, HAVCR2, LACTB, NPAS3, OR4X2, PRKCD, SLC25A1, APOC2, DDIT4L, ABHD6, NR1I3, TMPRSS4, ERP27, ADORA3, ARSL, MAGEB18,
HMGCS2, ADAMTS5, ALDH1L1, MS4A10, ITGA10, TJP3, CYP3A5, KRTAP5-2, SYT3, RHBDD2, CCRL2, ZFP36L1, SLC22A16, OR4C15, PCDH20, PLEKHA7, NKX3-2, MAGEB6, PIGQ, P2RX2, ABHD14A, APLP1, TMED3, GPR151, PDE6B,
SLC44A2, CACNB4, MAGI2, ADAMTS19, SSH3, SYN1, IL17RA, CAPS, TRIM55, PCDH18, SLC7A8, OR7G1, PRM3, ANGPTL7, KRTAP5-3, RPH3AL, PLA2G2A, IL1RAPL2, ABCG4, CLIC6, PLAAT2, SMOC1, MPHOSPH6, FCGRT, MYCT1,
OR10W1, GUCY1A1, CTNNA3, CABP7, OPRK1, PDE6G, UROS, ZNF77, ACACB, CYP21A2, BST1, MAGIX, ABR, SPRR1A, SLC5A7, TRIM11, UGT3A1, PRKACG, OR7D4, TAAR1, ESS2, ELMO2, CEACAM7, ANKRD53, TST,
ZBTB7A, SHC4, MFAP3L, OR8A1, AEBP1, MYEOV, DPF3, FARP1, CNTNAP5, RNF128, FBXL18, TAC3, ACE, FGF17, FBP1, ZFP2, UNC93A, SLC4A8, PDC, BSN, CHGA, B3GAT1, CIB2, SFTPA1, BCL6,
ADIG, GSPT2, ZDHHC13, PLEKHG1, ADAM20, FAM120C, DAG1, QSOX1, SPHK2, CLDN18, OR51F2, STK39, PKHD1, OR5P3, FANK1, TOR3A, MOGAT3, P2RX3, FSTL4, PIWIL1, SERHL, S100A1, SOX6, SGSM3, PROK2,
GCNT4, ADCY6, CYSLTR1, DEAF1, TMEM9, IAPP, PLA2R1, KLRG2, LRATD1, CCDC71, BCL2L10, VIPR1, CAPN11, PRF1, CLDN17, BRSK1, INMT, VPS16, BLK, CRYBB2, RNASE8, NVL, SI, DNAJB1, PFKFB4,
APBB1IP, HSPB7, PIP, OR5AC2, MTMR3, ALG12, RTL6, DEFA7P, ZNF710, PARP3, GABRG1, AGR3, ITPKB, RCVRN, FASN, TMEM63A, CLDN4, DOK7, OR1N1, OTUD7A, DEGS2, CD34, ZMYND15, GABRA6, CDKL5,
FGA, MAS1, ELF5, PSCA, CACNG3, SPTA1, ZDHHC3, PPP1R1B, PNPLA4, TTR, CBX7, OPRPN, NLRP14, F9, H2AJ, SLC19A2, DMRT2, MPND, CALCA, EGLN3, TRIM60, MORC2, NARS2, BFSP2, OR2W5,
TCHH, LIN28B, ETV3, PRICKLE2, RCOR2, HSD17B1, DLEC1, KRT81, ASAH1, TRAT1, NLRP5, CDH8, RYR2, PPP1R16A, SERPINF1, SLC49A4, NELL1, RYBP, STATH, PIAS3, ANGPTL2, GCHFR, SYT5, FOXI1, FCAMR,
CILP2, CACNA1H, TEX13B, CASP7, SERGEF, ALDH16A1, DEFB107A, DMBT1, HABP2, APCDD1, ART1, EDA2R, NXPH1, NOS3, CNTN4, PDE6A, CCDC27, BANK1, PPFIBP2, TAT, SLC37A1, NPPA, RXFP4, CD27, NEDD9,
ZNF746, GNA11, LIMD1, FCHO1, HEXIM1, TRIB3, HPSE2, MSH4, PCK1, LY6E, RILP, TRPC5, RTN2, MPZL2, CACNB3, SLC27A6, LMTK2, SYN3, VAX2, ARHGAP1, PWWP3B, ABHD12, PRR15, PRSS36, VGLL2,
VN1R1, CGNL1, F11, PCGF2, HOXC13, TMEM184B, FGFR1, ENC1, TSKU, TNFSF11, ODF1, CHGB, CTXN1, DPP7, FYCO1, MMP27, IGSF8, NMNAT3, HAPLN1, MTTP, OR1M1, SLC7A3, CPB1, ABHD8, NAT1,
OR13C8, DSG1, ADCK5, LUZP2, HJV, ADSS2, KRTAP19-1, SALL4, NFASC, CADPS2, MVD, CLSTN3, PEX19, ARHGAP27, PTGIS, RHOV, AIM2, OR2Z1, PPP1R13B, TBX4, CPA5, RFX2, ACTR1B, DYNC2I1, INPP4B,
KCNH2, MMP3, PSD2, CTSD, PDXK, HACD4, SLC45A3, OR52B6, OR5AR1, HS6ST3, GIPC2, CDX4, MYL2, SEC23B, NR2E3, KLHDC7A, LIPH, UBQLN2, CFD, MLXIPL, GDF7, DEDD2, KNDC1, UCP2, OR51G2,
PXMP4, ZBTB47, SMOX, UGT2A1, PARD6A, CELSR3, ATP6V0E2, NKPD1, IGSF5, SLC67A1-AS, SNTA1, CYSLTR2, GNAI2, SLC22A8, SLC6A13, ADRA2C, GAL3ST1, TREML4, LDB2, ZMYND12, ANKRD9, GMIP, LMO7, KRT82, ZNF217,
HDAC11, C1QTNF8, RPS6KL1, GRIA2, OR5D13, ZFAND2A, USP21, TBX3, XRRA1, PPP1R3D, GATA2, APP, PRAF2, MACROD2, GCM1, LITAF, VSX2, CXCL9, SLC28A2, AKAP4, SEPTIN9, RNF183, DIRAS2, L3MBTL2, GLB1,
ROPN1, PTPRA, SLC15A1, AP1B1, NISCH, HHATL, SLC1A7, C5, CYP7A1, BTNL9, ACSBG2, LRRC19, KRT20, LOXL4, FZD1, TRIM46, CNR2, PIGC, HUNK, CAMK2N1, TSPAN14, OR5I1, LYSMD4, MMP8, FMO5,
PZP, PGPEP1, LZTR1, RABAC1, HES6, IRF4, ENPP6, GCM2, REN, OR52M1, DUSP6, TRPV5, C8A, MCF2, ENPP3, MUC13, CA5B, RALYL, EPAS1, MYBPH, LECT2, ATCAY, DHRS2, SMARCD3, H1-0,
CXCR6, ADGRE3, EMP2, TTC9, SPATA16, CRBN, OR11H6, CX3CL1, CAPSL, TM4SF5, RAB20, DCX, DOCK8, SLC39A9, SPSB2, SFTPA2, CD1C, FUNDC1, MICAL2, SEMA3F, PRRG2, ECH1, EPOR, SENP7, PNPLA1,
LRRTM4, THAP8, PCDH15, LFNG, PGBD2, IRF2BP1, FOXN1, BCAS4, SIGIRR, PTPRS, NPDC1, METRNL, TPRXL, KRTAP12-1, MYO3A, NANS, SUMF1, PBXIP1, LCP2, CHRM5, PTK2, MYOT, TRPM1, HEATR4, PER2,
SPATA22, RASAL1, PDE7A, ARSA, CBLC, WFIKKN2, ARHGAP30, NOTCH3, SLC23A2, MCF2L, SH3GLB2, TSSK4, LEPROTL1, ACOX2, TRPV2, DOP1B, PSD4, BTBD8, MUC1, NUDT9, ZFYVE19, CA12, IER2, CLTCL1, GPRC6A,
ALG8, ANGEL1, NDUFS8, SLC33A2, GNG4, DENND4B, SPIC, AMPH, SPCS1, ACBD3, FEM1A, ENTPD6, GPR174, BMX, HPCAL4, ADH7, RAB36, IKBKE, NRXN2, PPP1R3A, CYS1, PNOC, DPPA2, ARMCX3, TMEM54,
MID2, TTLL2, SLC22A7, DOCK3, OVOL1, CHDH, IGLC1, FNDC8, NEK6, FGD2, SLC9A8, GORASP1, SFTPC, PDE4D, KMT5B, SCD, RBPMS, B3GNT3, AMIGO3, LRRC61, CTSG, BARHL2, PLEKHG2, WWP1, SERPINH1,
ITPR1, ZPBP2, RALGPS1, PLPP6, CER1, DHCR7, SLC6A19, HCST, PSD, LRP10, RNF121, CLU, CD3D, OR2G2, TTLL1, CORO2A, FNDC5, MIER2, MB, RUSC1, GPAA1, CSRP3, RPS6KB2, RHPN1, PGM2L1,
SUSD6, SLC26A5, SCARA5, SLC25A29, GRIA4, PLA2G2E, ARFGEF1, SLC25A44, PCDH1, INHBC, WFDC8, RMND5B, TRIM68, KAZALD1, CIMAP1C, ASB16, BST2, SLITRK6, RANBP3, SAMSN1, BRS3, AP1M2, RASGEF1C, XBP1, ZBTB37,
COMTD1, GATA1, JUNB, NECTIN2, OR51F1, CD9, GDF9, IL18BP, HAO1, PKN3, FCGBP, MAN2A2, ZNF99, TNNT2, NR4A1, SPIRE2, CRYGN, FGF23, CRYL1, TMEM132A, TRAPPC6A, CDH15, WDR81, AP3D1, TCF25,
RAB3D, GPR26, BCL2L1, WDR87, ZNF79, TK2, STAP2, GPR101, GPR160, CCDC60, NIPA1, CCR9, MYEF2, DEDD, WASL, RAB3GAP2, SLC46A3, MRPL43, AQP6, IQCE, EPN3

Low expression (1651):
DHCR24, FUBP1, PAWR, PKN2, RTN3, MRPL37, SNX15, IL17B, NRDC, CERK, DRG2, H2BC14, MEN1, ONECUT3, GHRL, MRPL48, GANAB, H2BP1, GNG5, TMEM39B, NF1, AHNAK, ZDHHC5, KIF1B, PRDX5,
PTP4A2, WDR41, SFPQ, DMAP1, TMEM69, RSL1D1, GPBP1L1, UBE4A, H2AC14, PSMB2, TXNRD1, USP1, DNTTIP2, WDR75, MED8, YARS1, TEAD4, DEFB130A, SCGB1D4, CENATAC, POLR2G, SF1, ZRANB2, PTBP2, CSDE1,
TRGV3, AMELX, ARID1A, KCNQ1DN, FAM106A, MC2R, WARS2, THAP9, TUT1, FOXN4, MAPK8, ZCCHC17, TRMT11, PPIH, USP24, ZMYM4, MGAT3, FARSB, BCL10, RPS27A, UTP11, HADHA, UQCRC2, ZMYM6, LRRC40,
ANXA5, KLHL21, LRFN4, CCL27, OR10A4, ATPAF1, ZMPSTE24, ZBTB3, KGD4, PEF1, ZZZ3, POLR2A, INPP5B, GNL2, CAPZA1, UBR4, PIGK, MTIF2, ZW10, LIPT1, FUNDC2, AP4B1, KHDRBS1, MKNK1, SSRP1,
TTC9C, ZC3HAV1, CEP76, ECPAS, SH3GLB1, SLC35F2, PRPF38A, ATP5F1B, TRIT1, MDC1, EXO1, INTS5, NOL9, CHPT1, PRPF19, EXOSC10, NDUFS5, SMARCA5, H4C7, MYSM1, EIF3I, RBM15, PPIL4, FNBP1L, EIF5B,
WDR82P1, TMSB10, TSR1, PSMA5, SGMS2, CRIPT, GTF2B, FAM76A, MRPS5, ZBTB44, GMPS, YBX1, MRPS15, RIOK3, EIF4A1, CS, FAF1, PRPF4, RPP40, KPNA6, SRRM1, ELOA, SSX2IP, PGK1, TKTL2,
ZNF598, SDHD, PNPT1, SLC30A7, IMP3, AGL, SF3A3, OR11L1, MARS1, NOC2L, USP33, NFYC, NDUFV2, ANXA2, METTL8, USP14, USP28, UBE4B, TXNDC12, NSUN4, CISD1, MTHFD2, NACA, BAG5, SERBP1,
IFI35, H2BC9, MITD1, ANXA2P1, YTHDF2, CEBPZ, BIN2, RBBP4, SPIRE1, ESRRA, SNRPC, SDHB, RUFY3, CENPH, MFN2, CWC15, RPS26, THRAP3, MGAT4C, SARS1, DDX10, MPHOSPH10, PRIM1, CCL7, PAGE2,
RAD23B, PARP12, SRBD1, TM2D1, TBC1D4, PHACTR4, RC3H2, EIF2A, PAFAH1B2, MTRF1, MRTO4, BYSL, LYAR, STIP1, CHAC2, ATF1, AFG3L2, PSMD14, ODC1, MTF1, PTPN2, STMN1, CCDC59, WASF2, DR1,
ZNF527, TRAPPC3, CHEK1, SEH1L, RPAP3, UQCRH, TRIM47, YRDC, ATP5MG, EWSR1, FTH1, PRDX4, ELAC2, RAP1A, TMEM86B, THOC1, GMEB1, KLRC2, DCUN1D5, ADH5, LBX1, SSX9P, PPP1R14B, SSB, ALG9,
PSMB6, TXN, PTN, NUDT15, CALML4, SNRPA, CBL, POU6F1, ANKRD49, AUP1, MDH1, OR13J1, KRTAP10-8, STAT1, TYW3, WDR3, PAICS, SNRPG, OLA1, ZBTB48, FAU, DERL2, FCN1, VPS11, ZNF232,
FKBP2, RNPC3, IGLV3-21, SNRPF, RPS8, NKX2-4, PPIE, GRPEL1, FEV, EXOSC3, MIER1, RBBP8, ATP5PB, RALBP1, CTTNBP2NL, DDX20, OR4M2, PEX10, PC, ATM, PLA2G12A, ASCC1, RBPJ, RPS6KA1, AKAP14,
DLAT, STX18, WDR74, RAB28, RNF138, LYRM4, AK2, REV1, PRPSAP2, MT4, OR5K1, XPOT, RRM2, MTA2, TMEM14B, AFMID, PTGES3, CWF19L2, YAP1, CUL5, KIF2C, H2AZ1, RBMX, EPS15, ABCE1,
ZNF202, ANKFY1, EXOSC9, LRPPRC, CCDC86, MCRS1, ADD3, TBC1D25, KRTAP10-6, ZYG11B, ANKRD13C, VRK2, DNAJC11, NOAZFP, SPAST, REC8, ANP32B, ACAT1, NDRG1, MMACHC, TTC27, ZMYM1, TIMCC, CD58, HNRNPL,
IARS1, ZFPL1, TTF2, SASS6, NOVA2, POLR3G, TXNL4A, CATSPER4, IFNA5, CDC20, WDR43, TAF6L, SLC36A4, CEP57, RCC1, RBM7, SPINT3, DPH2, PRMT5, GTF3C6, MRPL1, MRRF, ALG14, DNAJC10, MAP3K15,
RAI2, ROCK1, HNRNPR, PSMD1, RPL37, NLN, H1-5, EIF4EBP1, MYC, FUCA2, DGUOK, SLBP, CHRNA3, SGPP1, NOTCH2, H6PD, MRPL42, KIAA1958, COX10, OTUB1, MND1, NSUN2, BCAS2, RNGTT, BTF3L4,
EXOC5, TIMM8B, TBX1, DGKE, RBM25, TUFM, RNF26, RNF167, BNIP2, ESCO1, ARHGAP10, PF4V1, NUDT22, TBC1D7, RPL7L1, TTC19, ADM2, NDC80, SHANK3, SAV1, WBP11, MRPS18C, LHFPL5, FASTKD1, MAGEA12,
OTUD4, HIGD2A, CLCC1, MED17, NUP107, ZNF326, RPS7, INCENP, MAN1A2, TXNDC9, RPL38, GPSM2, RPL22, MRPL2, RBM27, SNRPD1, TARS1, CEP126, XRCC5, EIF2B1, ITSN1, MTCP1, GCLC, DNAJC8, SCGB1C1,
AURKAIP1, HSPD1, STIL, MAP3K2, PNO1, BOLA2, ANKZF1, PROX2, EIF3K, MRPL47, DOCK7, UBE2E2, MSH2, ACTA1, FAM24A, BIRC2, NUDC, PSME4, RPUSD4, PICALM, PAEP, MRPS10, PRR3, DFFA, NUP153,
BUD13, FAM76B, KPTN, GPR3, MIB1, LAP3, ZC3H8, EXTL2, ATG12, IGHG3, PSMC1, PRKRA, PLA2G1B, DTWD1, ZNF286A, SSR3, SLC25A5, RPL31, THUMPD2, DYNC1H1, POLR3B, EHBP1, RPL5, ZBTB24, IL3RA,
CCDC138, VAPA, LIMS1, SCFD1, CIAO2A, EIF5A, CD274, SLC35E2A, RSPO4, THAP4, EEF1B2, C1GALT1, AP3S1, NASP, MRPS31, OPN4, DCPS, IL20RB, MBD2, PAFAH1B1, METTL5, DNM1L, SCO1, ISCA1, RPL10,
NBPF14, H2BC13, RPL11, FOXB1, TNIP2, DDX18, DVL1, LRRC42, ZNF691, IAH1, RIC8B, RASSF3, HOXD13, H2BC12L, SLC4A1AP, IL31, KTI12, SINHCAF, RPL23A, RNF4, STX8, NXF1, PXDNL, KRT38, PSKH2,
RAB10, TTC24, DDB1, LENG8, TMEM126B, RNF11, RIOK1, ITPR3, HPRT1, PSMD12, PYY, TMED5, METAP1, GCNA, ARL13A, TUBE1, QRFP, RARS1, ANAPC1, DNAH12, CLSPN, OFD1, VDAC2, GCLM, GCSH,
DDX6, SYT15, CFC1, KLHL27, MRE11, ATAD3A, G3BP1, ATAD3B, CLDND1, HSP90B1, CCNL2, ACTR2, FASTKD2, C1QBP, RPL26L1, AGRP, TSLIG1, RHOBTB3, RNASEH1, SEC63, PPP4R1, H2AC25, TFRC, DDX19B, EPN2,
SOS1, TATDN1, PCNP, UROD, SNRPD2, KIAA1143, CCAR1, GARS1, B3GALT6, PEX3, COPS3, SHMT1, SHROOM1, USP15, OR10G4, PMM2, CTDSPL2, NCAPG, USP31, NETO2, VBP1, PA2G4, SSU72, ARL5A, HELB,
DPH5, MPP3, TM4SF1, GTPBP8, RPL10L, USP34, SRRM2, TMEM14C, METTL1, PRPF38B, NOL11, NECAP2, IMMT, GNG3, SEPSECS, RPL37A, FAM89A, AKR7A3, SNX30, FSD1L, CDKAL1, ZNF75A, HMX3, ZNF644, STXBP3,
DCLRE1B, SON, HMGN3, CDC42, ARL14, LRRFIP1, TPRKB, STRAP, EBNA1BP2, GM2A, COX7B, CEP72, FXR2, TWF1, KRT10, KRT33B, NDUFB6, ENO1, EPB41L4B, WDR77, TSN, ATXN2L, POLK, GTF3A, BDP1,
PPIG, SGTB, CYCSP52, CXCL13, RTL8C, DSG2, MRPS22, BMS1, RABGGTB, TAF8, SMPD4, AKAP10, LHB, TFAP4, MAGOH, USP22, AURKB, CC2D1B, KPNA2, RPL35A, FKBP5, SLC16A2, TRAP1, PITRM1, SETD1A,
COX5A, WDR12, MRPL22, CEP68, USP6, ARGFX, RPAP2, EIF2B3, NPAT, TRIP12, FBXO10, YES1, TMEM138, CCL18, ASS1, PPIA, ARHGEF12, DBF4, EIF2AK2, FAM9B, CPN2, IGHG4, RETSAT, TAS2R40, COX8A,
TGOLN2, RACK1, FBXW10, GTF2H3, NOL7, NUDCD2, NDUFA12, STX5, PHYHD1, CRYZ, UTP3, TAF1L, MEMO1, NEFL, PDHA1, SPRYD4, PRDM12, THADA, EIF4B, OR10V1, NT5DC3, TAGLN2, EIF1, KATNAL1, LDLRAD3,
CEP164, PFN3, CDC42SE2, APOA1, ANAPC4, LIMD2, TAF1B, PDSS1, YPEL4, UQCRFS1, DHX15, FHL3, RAB42, GMNN, RPL28, CORT, PITPNM3, BCLAF1, IGLV3-1, RPL13A, CDCA8, VTA1, COX7A2L, TTC1, RPS10,
SOBP, HES3, DERL1, RPS4Y1, HP1BP3, MT1G, PRDX1, VAMP2, SYNCRIP, NUS1, PCBP2, STRN, BACH1, RNF214, DDX55, STAMBP, ACTB, KRTAP1-3, RPL32, ATG2A, PPP1R12A, PALS1, ATP5F1A, CCT2, CNOT2,
HAT1, SMCHD1, GABARAP, H2AC13, PRM2, MCCC1, CREBZF, DEK, MYBBP1A, BTN3A1, RFC4, RPS16, EID2, ARCN1, NOP53, TXLNA, SUB1, DUSP14, R3HDM1, RDH5, ALOX12, MT1X, PPAT, RTN4IP1, UNCX,
BCKDHA, ST8SIA2, RBM22, RNF13, RAN, IGHA2, USP48, BABAM2, ARL6IP6, REXO2, IMMP2L, PPP2R5D, NPC1, NUP88, PABPC3, MRPS18A, KRTAP13-1, RPL26, ADPRS, WASHC4, AKR1C8, SMU1, TMEM185B, XKR7, OPA1,
IFITM5, UBR2, THYN1, ADCY9, ZNF544, PRELID1, VDAC1, ETF1, OR13C9, DERA, SRP72, ZNF184, NBL1, NFIB, UCHL5, CTRL, DIS3L2, XPO1, TIGD7, SNX24, VANGL1, NBPF10, RPS12, PLAG1, MAD2L1,
BBX, TXNDC17, BCS1L, MTREX, IGFBPL1, APIP, STOML2, CALHM6, RLF, RWDD3, DBT, DDX41, HMGN2, GPI, SLC25A33, TMEM50A, CANX, LCN1, ACOT7, PMS1, GPR42, PHGDH, RRAGC, MRPL49, PAPOLG,
METTL2B, KRT31, JMJD1C, ADI1, ASCC3, CTH, SLC30A6, OR2D2, LRP8, MRPS9, SRM, BOLL, OR1J2, ALS2, CCT4, CPSF3, EYA3, NOL8, GLMN, FOXJ3, FAM24B, DHRS4L2, RPL6, ELP1, EIF1AX,
TYRL, RAP1B, NUDT5, FAHD1, RPS25, XPO5, MDH2, ARHGDIA, LMAN1, RPA2, CEP295, RBBP6, CTAG2, SLC25A32, IGKV1D-42, B3GAT3, HSPA9, RBM18, PPHLN1, PLCB3, WDR33, LMTK1, SUMF2, NUP188, RIF1,
TRIM61, TUBA1C, BICD1, WTAP, DEPDC1, CEP192, MRGPRX3, C1QTNF12, NKX1-1, TLK2, RAB40A, RPL27A, H2BC15, TEKT4, DDIT3, TNRC6A, COMMD2, DKC1, SVBP, MANEA, GDAP2, RPL12, HMX2, PUS7, DHRS4,
SDAD1, IL2RA, PTTG1, HSPA8, ASNSD1, MRPL19, HSD17B3, METAP2, LRRC59, YWHAQ, TMEM82, FKRP, RGPD2, BNIP3, RHD, HBA1, ADAM17, ORMDL1, MRPL50, NAPG, WASF1, WWC2, P4HB, ACTG1, MYO10,
HMGN4, ANKRD12, DPH1, IL15, BRI3, POLE3, NAP1L1, AGTPBP1, CDCA5, GNA13, PDCL3, OR7E19P, RPLP1, PRR11, CELP, MCTS1, ZNF787, SLU7, CAPN2, INSC, DDX1, SMC2, CBR3, SOX3, PPM1G,
PPP1R8, BRCA2, MGA, SLC30A4, SLC35D3, NSD2, UBE2J2, SMC6, RGPD1, YEATS2, FAM53C, RPL36AL, PFN2, PRPF40A, GART, TDG, LY6G5B, TTK, GYG1, ADAT2, NOL10, HDAC1, GLIPR1L2, MALT1, TMEM52,
RMND5A, DCTN4, PGAM4, CCDC124, ATP5MC2, POFUT4, EEF1E1, DLEU2L, CYRIB, LDHA, UGT2B4, OR6C75, LRIG2, NPM1, CHRM3, PFDN6, MAST2, SF3B5, LETM1, INTS12, SDF4, OR2T12, RPL22L1, MAT2B, PURA,
DDX5, ANAPC10, TFEB, TAF4B, ZBTB12, OSTF1, MDN1, CAPN1, TK1, SPCS2, TUBA1B, PRPH2, LEFTY1, NUP93, KRT37, METTL4, TRAPPC1, TIMM10, PPP4R3B, THUMPD1, PTBP1, RARS2, TMEM131L, PABPC4, JAK1,
CCNQ, POMGNT1, AGTRAP, TTC4, ZNF142, FRRS1, PTK7, GAST, NKX2-6, PLEKHA3, PRTG, CHORDC1, GJC1, ODF2L, PAPSS1, NSUN6, UTP14A, HMGA1, KCNIP3, DDX11, CTSC, MT1H, HSF1, MIS12, MBNL1,
KIF26B, TTC31, CHRNE, ASB3, CD300LG, MTO1, OXSR1, ATP5MC1, TAP2, OGFOD1, TRIM33, AHDC1, ZRSR2P1, NUP160, MELK, ANXA7, SRD5A1, SIRAL1, SULT1A2, USP32, GATA6, RPL21, TNPO1, PPA1, UGP2,
TBL1XR1, H2BC26, TAF11, DHX33, KRTAP9-8, NAB1, EED, OR8G2P, E2F6, OR3A3, KLHL2, TTLL6, TAF12, SACK1G, CCHCR1, HAMP, RPL36A, EME1, NFE2L3, TMEM74, LYZL4, S100PBP, INTS7, LYSMD3, AMN,
PEMT, RPS21, RPL14, SLTM, RPS26P10, ZNRF4, RPL31P10, CASP9, HADHB, PLEKHM2, KRR1, MPHOSPH9, SOD2, STAG2, MOV10, CRYBA4, NUP85, CDK2, RANBP9, SF3A1, CCR2, IFIT5, EEF1A1, PKMYT1, LCORL,
MYH4, ELK4, TUBB2B, QRSL1, CNTROB, PGF, CLTRN, OR10G3, TCERG1, MSTO1, ATG4C, DEFB105A, WNK1, LARP4, ZNF648, SLC20A1, NOMO2, PREPL, INPP1, EARS2, GNAI3, TACC3, ALG10, SLC37A4, HIRIP3,
IQSEC3, SH3BGRL3, POLR2C, LRRC58, CGB2, RAD17, ERFE, RNF145, RIMBP2, FIGN, ZSWIM6, AGBL1, DNAJC19, RAD21, RHOQ, FANCL, AMD1, MRPL14, CCT7, NBPF8, OR2V2, KIAA2013, MATR3, KSR1, PUS1,
MRPS2, GRIN1, EPB41, BTN3A2, FEN1, UPF2, USP10, CBX2, PTPN4, ZC3HC1, EIF5, BAG2, XRCC6, TJAP1, CAD, CHD1, TRIP13, RBM20, PTPRK, PLCD4, RHOXF2B, HES4, TUBA4B, PPP1CC, PGA3,
TNIP1, ANKRD13C-DT, CST9L, OPA3, GFRA3, OR4A47, ZNF271P, HNRNPA2B1, ANAPC5, FECH, ANKRD24, CCDC137, CENPN, LRRC8D, ALKBH5, CHIC2, CCDC18, RFC1, DDX50, PUS3, S100B, UBE2Q2, MTMR7, MYH7B, CXXC1,
ZNF114, RPE, ATRX, SH3PXD2B, ZNF497, ZNF684, SMIM43, SP4, P4HA3, DIAPH1, NCOR1, RCC2, CDRT4, CSHL1, PIR, C1QL3, PIAS2, MAGEA6, RTN4, TPMT, EMG1, MIGA1, POLR2B, PFN1, RPS9,
PPM1J, MLKL, CD8B, BTF3, WASHC3, PHIP, SRPRA, PAK2, TRAF3, ZFYVE9, UBTD2, DFFB, LRG1, SERINC1, EIF2S3, RARRES2, STIM2, GRWD1, SYCP3, PLA2G4E, CSE1L, BRD9, PELI1, PIGW, TRBC1,
CD83, U2AF2, RBM17, SPHK1, RTL8A, CDC37, B4GALT1, CROCC, TRMT1, UBIAD1, B3GALT2, RAB12, LRP4, MTNR1A, ZNF189, FCF1, FBXO38, SNIP1, BTN3A3, PHB1, TRBV5-6, RPL24, TAF3, SMAD4, BPTF,
GTPBP6, HDAC2, TMCO6, DNAJC16, CUL4A, SLC71A1, PGD, XTBD1, PCYOX1, SLC38A2, WDR36, STC2, HNRNPA1, ACYP2, LYRM2, PLRG1, SS18, MBD1, GEMIN5, UTP6, YIF1B, SENP3, SMYD5, ENG, ORM1,
IFNA1, MT1DP, IGHV1-69, OPN1MW, DYNC2H1, GDF11, FAIM, HCFC1, RPLP0, EFEMP2, SERF1A, WIPF3, OR2A2, MRPL30, KIF23, FKBP9, QTRT2, PABPC1, SEPTIN7, POLR3E, PIGG, UXS1, TCF24, SSH2, DHDDS,
VPS13A, SENP6, DOK3, HBG2, XPNPEP1, TANC1, TIPIN, KLHL15, NLRP13, OR1E2, AAAS, TBP, IFNA7, CCL3L1, KMT5A, POLR1D, CSPG4, ARC, BBS9, MARCHF4, SUSD5, RMI1, ADGRL2, RPL13, SEC14L3,
HBS1L, TSPY2, TAF2, ZNF10, CGB7, UBE2N, CENPP, ABCB7, RPS4Y2, HINT2, SAP30, FMO1, DYRK3, MRPS16, RPL23, PDIA3, GTF2F2, MT2A, PFAS, EVI5, IGLV10-54, ACP1, RAD54L, FOXF2, FTSJ3,
TXNL4B, CKB, E2F2, APOOL, EML3, SHLD2, PTCD2, CCT8, MC4R, MASTL, ATP1B3, YIPF5, CCNO, KRTAP4-9, KCND1, RNASE13, HLTF, MTMR2, KCNJ14, PKD1, DAB1, PPP2R3B, TXNDC15, CCDC90B, CENPO,
NXPH4, NFE2L1, ALKBH8, MTNR1B, EXOSC8, IL27RA, SCRT1, UIMC1, CDC123, OR5L2, IGHG2, DENND2A, TXNL1, SRP68, ZCCHC4, DCUN1D1, NFRKB, ZSWIM7, SMS, DNAJC7, PDZD11, BCL2, CLSTN1, MORC4, WNT6,
TUBB6, RFC3, RNF19B, TIMM8A, MAGEB5, TOMM7, ADK, GTF2A2, FABP1, PAK1IP1, SLC31A1, MAGEA3, DNAJC6, MAGEA4, MACO1, ZCCHC7, POLR1C, FAM91A1, LIAS, ARHGAP21, CCDC144BP, NFIX, YIPF4, WSB1, WASHC2A,
NDUFB3, IGSF3, ING5, SURF2, ZSWIM4, SH2D1A, EIF2S1, RFNG, FPGT, GARRE1, PRELID2, RGS10, SET, CDK5RAP3, NRGN, PNRC1, CHN1, CCDC107, TOMM40, TTBK1, NCBP1, SHMT2, GADD45GIP1, PSG4, SATL1,
B3GAT2, PTPN11, MTRF1L, UBE2D3, CCDC144A, PPP3R2, BMP8B, ATP8B4, LRCH1, OGFRL1, CLASP1, ZNF260, FOXK1, SLC25A15, ZNF208, NEDD4L, IFT172, NTN1, RNF151, EBF2, DDX43, KRT33A, PHETA2, MTBP, SAP130,
ZNF480, COQ10A, TTLL4, SERTAD2, MEA1, GSTO1, SCG5, HSF2, TTTY9A, HES5, HMGB1, DHRS7C, HSDL2, USP36, RFLNB, UFM1, SUMO2, ZNF552, SERPINA2, CLEC4M, ZNF26, HAS2, ATXN7L2, SLC43A1, MAP7D3,
COMMD6, CSNK1G3, COX7A2, MEGF6, NUFIP1, WDR47, SIRT7, NCAPD2, DRD5P2, CCNA1, CD302, SGO2, P4HA1, BTG1, ALDH1L2, CYP2F1, PTDSS1, LUZP1, PCF11, LOXL1, CD99L2, THRSP, GAL, SUV39H2, CAVIN1,
DIPK1A

Gene list: MDAMB175VII
